# Usp16 (ubiquitin specific peptidase 16) (part 2 of 2)

Organism: Mus musculus
Source: TFLink, small- and large-scale evidence

Targets, continued:
Atg9a, Cdc42ep4, Gdap2, Nol11, Rexo5, Armc8, Zmym6, Ppih, Pak4, Ggnbp1, Lyrm9, Zfp638, Cd46, Hmbs, Rprd1a, Phka2, Sart1, Hnrnpab, Rpl7a, Hexa, Swt1, Bod1, Sptbn1, Cenatac, Noa1,
Chchd4, Sc5d, Dennd1a, Ldlrap1, Sh3yl1, Sap30bp, Cfap36, Aldh4a1, Rexo4, Gpalpp1, Clcn3, Rnf149, 1810024B03Rik, Rnf123, Rab21, Herc4, Golga2, Alkbh6, Kpna6, Anxa11, Rpl36a, Mtrex, Luc7l, Plekhm1, Mrps17,
Rbm19, Cebpz, Zhx1, Numb, Slc2a6, Edf1, Scap, Cd83, H2bc27, Eri1, Ndufaf3, Brk1, Get3, Tmem256, Ccdc15, Map3k10, Ercc4, Atad5, Tnfrsf26, Incenp, Gfus, Vmp1, Sugp1, Rasal3, Usp38,
Dcaf17, Tpi1, Usp12, Sec11a, Tapbp, Kctd9, Mtnap1, Anapc15, Adnp, Cradd, Nipsnap3b, Atad1, Ndufs2, Ripk2, Gna11, Chchd2l2, Morn1, Parp2, Pdcd6, Ap5m1, Gm10428, Pip4p1, Amd1, Zfp69, Gm27029,
Mier1, Ogdh, Septin11, Phldb3, Neurl3, Dlst, Mix23, Aldoc, Exosc2, Clec16a, Tm9sf2, Enthd1, Fchsd1, Ncaph2, Zfp568, Kifc1, Xpo6, Rpl26, Alg11, Emc4, Opa3, Trim44, Ipo11, Prkrip1, D2hgdh,
Sfxn5, Snf8, BC024978, Rtraf, Txndc12, Nfxl1, Stx7, Trmt112, Cep20, Yipf4, Prdx3, Wtap, Rab2b, Cldnd1, Trappc6b, Rps11, Fbxo21, Otud1, Traf5, Smndc1, Esco1, Atp6ap2, Rpp21, Naa38, Utp11,
Atp5pf, Gss, Cap1, Pigo, Chd6, Zfp457, Rfk, Aars2, Zfp637, Got2, Otud4, Cnot4, Pcid2, Slc36a1, H2az1, Serpini1, Mindy3, Clic4, Styxl1, Pecam1, Deaf1, Tbcd, Polr1a, Aarsd1, Thumpd2,
Nat2, Adh5, Zfp157, Lrrc59, Rpl38, Sdhb, Creb3l2, Mrps18c, Ift88, Dpp9, Usp24, Tgds, Rpl5, Dnajb5, Gm10717, Iqch, Mapk8, Mrps27, Bzw1, Adat1, Zbtb48, Large2, Mettl25b, Med27, Usp19,
Ankrd13a, Jpt2, Ccdc9, Krtcap2, Pycr1, Dcaf1, Fbxw7, Kif20b, 3300002I08Rik, Mapk14, Dhdds, Itga4, Mrpl15, Phospho2, Gale, Cse1l, Ankra2, 1700064H15Rik, Thyn1, Wdr25, Cops6, Trpm2, Hsd17b12, Dad1, Snrpd3,
Exd1, Qrfp, Grap, Rgs1, Cfap210, Nt5c3b, Cr1l, Kyat1, Nemf, Suv39h1, Auh, Fibp, Pakap, Arhgap1, Sfswap, Nelfb, Ncln, Dcaf11, Dock3, Lrrc57, Gas2l3, Proser2, Agpat1, Mrpl36, Oscp1,
Usp21, Nop56, Acad8, Nus1, Rab13, Rragc, Ccdc32, Esyt1, Cyba, Gcsh, Rnf7, Dcun1d2, Fem1c, Nckap1l, Alg1, Or1o11, Mrto4, Eif2ak4, Gosr1, Zfp790, Atrn, Fbxo34, Myo9b, Upf3a, Camk2d,
Rnf24, Kctd6, Tnrc6c, Rnf213, Lemd3, Prim1, Arl5a, Zfp423, Pdhb, Pwp2, Ufsp2, Ypel5, Rgl1, Rps17, Fam193a, Slc48a1, Pdcd6ip, Xrcc4, Abracl, Pik3ip1, Cdca5, Eral1, Selenoi, Zfp429, Dusp18,
Fadd, Tgfbr2, Prorp, E2f4, Mfsd11, Mfsd12, M6pr, Trnt1, Zfp677, Nhlrc3, Smc4, C730034F03Rik, Arhgap15, Ddb2, Ankrd24, Snx27, Tbc1d22a, Rhoq, Ap2s1, Pafah2, Bsg, Cd55, Cxxc1, Eloa, Cops2,
Sapcd2, Gstt2, Ndufab1, Dxo, Naa50, Neurl2, Dpy19l3, Stard9, Zc3h3, Or10aa1, Gbf1, Arpc2, Itfg2, Itgal, Psmd13, Acsf2, Mis12, Ctnnbl1, Cdc123, Kdm5c, Plpbp, Atpaf2, Naa20, Klhl28, Cog7,
Pspc1, Uvrag, Hnrnpd, Atp5f1c, Psat1, Taf7, Arhgap4, Dpp8, Zfp518a, Rab18, Zfp747l1, H4c1, Ndufs7, Ero1b, Ube2k, Plekha6, Manba, Fbxo25, Arf1, Wbp4, Mfsd1, Ddx56, Rnf216, Nit2, Ergic1,
Lig1, Dzip3, Acbd5, Dhrs11, Lsm14a, Samd9l, Oaz1, Cdc25c, Tmem65, Rbks, Prxl2b, Tcp11l2, Drg1, Dhx34, Anapc4, Atp6v1d, Mpdu1, Ccz1, Cd74, Dop1a, Suco, Pex13, Rft1, Synj1, Skp2,
Kansl2, Farsa, Slc35b3, Clcf1, Glce, Nkrf, Sharpin, Gse1, Ddx46, Ercc5, Med4, Calm2, Gstk1, Praf2, Chpf2, Zcchc2, Crebrf, Xab2, Gatd1, Trim24, Smpd2, Marchf5, Msl2, Tmem70, Ddt,
Rasl11b, Itpkb, Slc12a4, Uchl5, Dcaf15, Txn2, Kif18b, Fcho1, Ppm1l, Csnk1g3, Scfd1, Gm527, Ap4s1, Dctn3, Crybg2, Strada, Chkb, Slc25a35, Ptp4a2, Fbxo46, Klf2, Ube2z, Gnb1, Slc4a8, Serpinb9,
Mok, Clmn, Atf6b, Stk16, Uqcc1, Tinf2, C1qbp, Clcn6, Tctn3, Txnl4b, Prpf8, Hoxd3, Zfp593, Rbm27, Rack1, Ppp2r3d, Parp6, Cox16, Jun, Hcfc2, Krr1, Poln, Irag2, Psmd6, Rmi1,
Acads, Sumo2, Mbd5, D3Ertd751e, Chst15, Pin1, Satb2, Txndc5, Susd3, Ascc3, Bag6, Ski, Rfx1, Maf1, Add3, Cnot7, Nlrp4b, Twf2, Gria3, Tfdp2, Pgm1, Tpmt, Rwdd3, Selenok, Smpd1,
Sec11c, Kctd11, Herc2, Fry, Dnajb12, Dnajb11, Unc13a, Sack1g, Gm7008, Vipas39, Wapl, Nfat5, Mfap3l, E2f1, Cers5, Lima1, Cd22, Slc23a2, Mbtd1, Pierce2, Tmem67, Cyb5rl, Wbp1, Hmgcl, Fam149b,
Vps9d1, Rbm44, Gtpbp1, Ppm1b, Sptlc1, Shoc2, Nprl3, Baz1b, Setd5, Zfhx2, Magohb, Fbxl17, Ggct, Hdhd5, Maf, Bbs10, Ndufa6, Katnal2, Cnppd1, Rbm6, 2210016L21Rik, Gphr, Commd5, Sdad1, Zfp719,
Fuz, Tmem267, Samm50, Max, Tmem161a, Abhd11, Polr1c, Akirin2, Tcam1, Tuba4a, Lsm7, Ppp3cc, Trafd1, Wdr43, Hyal2, Smad4, Tafa2, Gpat4, Napa, Cdiptos, Eef1d, Asf1b, Tbc1d14, Mettl4, Gm29427,
Rbbp9, Cisd1, Zfp653, Zfp652, Gnpda1, Ubr2, Zfp867, Rcn2, Tmed3, Cnot6, Hmg20a, Lsp1, Sypl1, Slc61a1, Trub2, Dnmt1, Wac, Asah1, Bccip, Crkl, Slc49a4, Tbc1d9b, Abcb6, Fktn, Stat3,
Mef2c, Secisbp2, Trp53rkb, Hikeshi, Cd82, Nfkbib, Ddx19a, Efcab11, Ptrhd1, Fbxo10, Trmt1, Cyb5r4, Zfp712, Pcca, Ndufs5, Gars1, Mavs, Ptk2b, Pcna, Cenpl, Ankrd26, Prpf39, Vdac2, Comt, Catsperg1,
Prkci, Exoc3, Isg20l2, Pigx, Cacna1c, Sucla2, Mob1b, Cyp39a1, Bcl3, Vps37c, Fbh1, Mtmr4, Fam221b, Abhd17b, Abcf3, Gm20431, Dnajb2, Hmgn5, Dmtf1, Ulk3, A430033K04Rik, Dhx8, AW146154, Capn5, Zfp82,
Syvn1, Hoxd13, Mcm3, Cdk11b, Ythdf2, Cox19, Clptm1l, Sod2, Gm26938, Zc3h15, Lrr1, Suz12, Chmp2b, Tarbp1, Gm43738, Alg6, Hat1, Igbp1, Sntb2, Aamp, Trim32, Psme4, Ap4b1, Stx12, Kdm4d,
Tbl1xr1, Rtcb, Tbc1d2, Gngt2, Ecd, Dnajb4, Ppp1r7, Gm10718, Arf3, Trp53rka, Eif3e, Mt-Cyb, Asl, Lta4h, Arhgap26, Ppp1r35, Fbp1, Bcl2l13, 2610021A01Rik, Usf1, Mesd, Rit1, Tmc6, Ccdc163, Wrap53,
Iars2, Commd2, Lactb2, Pfkfb3, Tgif1, Ranbp3, Zfp598, Pagr1a, Slc25a20, Haus5, Dr1, Ttc14, Pkmyt1, Tmem179b, Glb1, Exoc5, Zfp599, Bank1, Cdkn2d, Haus6, Cfl1, Drg2, Trib1, Mecp2, Alg10,
Rbm15b, Aph1b, Pgs1, Ddx11, Wdr18, Arhgap30, Spc24, Tmpo, Ankrd42, Gm9958, Sp2, Kdm1a, Ccs, Gnpnat1, Hif1an, Dhx38, Pogk, Gpr87, Pnpla7, Rgs19, Lrrc27, Psma7, Arcn1, Pgam5, Ahdc1,
Cdca2, Nfatc3, Kin, Oas1c, Dctpp1, Coq2, Rps13, Gdf9, Ubxn10, Itprip, Josd1, Eif2s1, Gm20518, Orc6, Rdh11, Mrpl4, Rpap3, Rbm4b, Vps52, Mtmr12, Vrk1, Saal1, Hs3st3b1, Me1, Eef1b2,
Hdac5, Zscan21, Pfdn4, Ccl27a, Odr4, Cc2d2a, Hnrnph3, Ipo8, Gstp1, Rlf, Mettl26, Tmbim6, Apba3, Iffo2, Cnot2, Sdha, Micu1, H2bc7, Castor2, Atp6v0c, Trmt6, Shcbp1l, Fem1b, Tsen54, Toe1,
Slc26a11, Mon2, Dynlrb2, Eif4a1, Gys1, Irgm2, Tcaim, Cenpn, Spint1, Cep350, Ppp1ca, Elob, Gm5617, Uap1l1, Ipo7, Gm12258, Washc1, Ggt1, Mak16, Anapc11, Dhx33, Ercc8, Mdc1, Cmpk2, Dph3,
Cacna1s, C2cd2, Zfp597, Rundc1, Bmal1, Tdrd3, Utp3, Tigd5, Rac1, Tap1, Edrf1, Dhrs13, Klhl20, Acad12, Akip1, Mettl13, Eef1akmt1, Manbal, Brd9, Nav2, Tmem177, Acat2, Prorsd1, Mnd1, Nfya,
Arhgap9, Chd1l, Mpc2, Tmem144, Chmp1b2, Pdcl, Slc4a11, Taf5l, Themis2, Cdc42bpg, Zfp35, Ints1, Srgap2, Septin9, Dnajc12, Ercc6l2, G6pdx, Tex22, Vps35l, Zfp91, Ssr1, Wdpcp, Tst, Limk2, Aktip,
Miga2, Srgn, Sfxn2, Map9, Stk32c, Tia1, Katna1, Ubac2, Dazap1, Sdhd, Bnip1, Ndel1, D630036H23Rik, Kmt2b, Wdcp, Mrps30, Slc30a9, Txnl4a, Glmp, Pithd1, Rrm2b, Hspd1, Manea, Spidr, Gna13,
Nbeal2, Drc2, Cmas, Bace1, Igkv12-44, Osbpl11, Rps21, Smc3, Plxnb2, Ppp1r12c, Thtpa, Skic3, Wipi2, Gemin8, Sack1f, Supt4a, Sf3a3, Dnmbp, Shprh, Psmd12, Pex1, Lyst, Snrnp70, Ccdc186, Ccdc63,
Dact3, Dtx4, Ippk, Cables2, Fkbp3, Odf2, Bst2, Inpp5d, Nt5dc3, Pds5a, Lrrc47, Tmem128, Arap1, Mynn, Dlg1, Rad23b, Ddx20, Zc4h2, St13, Skap2, Hsd17b14, Mob2, Clec4g, Rps7, Fam219b,
Lratd2, Taf4b, Aco2, Ppp1cc, Glg1, Tigd2, Med20, Edc3, Caap1, Nob1, Akr7a5, Recql, Npat, Tgs1, Mdfi, Eif4a3, Lrpap1, Pygb, Lin7c, Xpa, Rps24, Clhc1, Unc50, Igkj1, Clba1,
Mterf2, Hspa9, Phc3, Micos10, Nkap, Pcgf1, Dnajc24, Eif4b, Morn5, Mon1a, Scaf4, Aspscr1, Brip1, Ska3, St3gal6, Cab39, Ptpra, Vapa, Dolpp1, Parp11, Cct7, Shisa5, Rfxap, Borcs8, Kif15,
Fuca1, Stk38l, Zscan20, Rabgap1, Slc25a38, Ints3, Iscu, Ccdc167, Trappc3, Spata17, Coxfa4, Adam17, Urb1, Tcea1, H2-Eb1, Aacs, Mrpl24, Lmf1, Bcap31, Hnrnpa2b1, Srsf1, Zbtb40, Ebna1bp2, Dbr1, Acap3,
Esf1, Nabp1, Fam174a, Col4a5, Zfp771, Galns, Hexim1, Ncbp3, Zfp24, Slain2, Eloc, Polr2d, Fam43a, Cyhr1, Sart3, Lrguk, H2ac20, 4933424G06Rik, Snrpg, Prpf38a, Dennd3, Rsrc2, Slc39a9, Oat, Rabepk,
Stag3, Lsm14b, Cyp4v3, H2ax, Prex1, Bmf, Fitm2, Zfp512, Gpr137c, Sgf29, Glrx5, Polb, Nup93, Mapkapk5, Cd37, Cox6a1, Ap5z1, H2-Aa, Cep70, Slc39a6, Il4i1, Cog5, Tmem123, Tmcc1, Gtpbp3,
Nmt1, Atf7, Nr4a3, Tk2, Tmem33, Uqcr10, R3hcc1, Prmt6, Fdxr, Dnm1l, Atosb, Zfp51, Ftsj1, Casp8, Vmac, Znfx1, Clybl, Bloc1s3, Tceanc2, Il4, Prr5, Pum2, Araf, Pdp2, Smarcb1,
Mrpl58, Romo1, Slx9, Serhl, Snap29, Gpatch4, Wbp2, Zc3h8, Msh6, Uspl1, Kbtbd4, Rbis, Ccdc136, Cntn2, Tnks, Slc25a1, Grap2, Gm20458, Ndufb7, Smim19, Ctu1, Lars2, Cct6b, Gramd1b, Lsm2,
Ccnl2, Xrcc2, Spats1, Mtmr14, Eif5, Brix1, Vdac1, Mtfr2, Tlr4, Ca11, Washc5, Knstrn, Rrp8, Kpna4, Cnot8, Kat5, Ccdc92, Pogz, Ggcx, Fh1, Txndc15, Cars2, Coq6, Snrpa, Casc3,
Kremen1, Nudc, Actr6, Frs3, Mapk6, Anapc13, Rrn3, Cnep1r1, Hook2, Arl13b, Arih1, Sipa1, Hnrnpl, Nudt18, Garin3, Rpl10a, 1700056E22Rik, Cfap97d1, Cblc, Mtmr6, Dyrk1b, Sec22b, Rps26, Wdr3, Mitf,
Dedd, Taok1, Septin14, Plec, Fam90a1b, Sft2d1, Aph1c, Zbtb8os, Rpl13a, Neu1, Vcf1, Ribc1, Dusp2, Fcf1, Lrrc8a, Rbm34, Rpl32, Canx, Calr3, Ints8, Coxfa4l3, Coro1b, Syf2, Sumf1, Dhx29,
Mrpl48, Ttf1, Dynlrb1, Fam185a, Slc26a2, Emg1, Tmem116, Gatc, Ppp2r1a, Rpl6, E2f2, Zfp691, B3gat3, Sclt1, Pex3, C8g, Ets2, Hgh1, Tspan4, Lpin1, Arfgap3, Cnr2, Ier3ip1, Tmem64, Ralbp1,
Rps28, Psmg3, Smg9, Hsph1, Gusb, Wdr4, Ubl7, Arb2a, Dclre1b, Tbc1d15, Ccdc12, Heatr3, Pitpna, Mphosph6, Rab3gap2, Sar1a, Cenpp, Zfp62, Zc3h11a, Ric8a, Mrpl45, Kazald1, Sirt3, Pelo, Fam76b,
Desi2, Gtf2b, Coq5, Ccdc134, Acp2, Nprl2, Ferry3, Ppp6c, Ndufs4, Slc39a10, Diaph1, AI987944, Xpot, Osmr, Cox7a2, Top2a, Arl6ip4, Ergic2, Zfp788, Tcf3, Eid2b, Rnft2, Slc25a51, Rasa3, Ecm1,
Them6, Ppp2cb, Pwwp3a, G3bp1, Elac2, Trim30b, Picalm, Pikfyve, Mrpl42, Gna12, Gm42688, Ireb2, Uhrf1, Wee1, Sae1, Fam120b, Stard3nl, Cdv3, Rrp15, Actr10, Relt, Lsm11, Fbxl9, Depdc5, Klhl11,
Uchl3, Cacul1, Cenpk, Skic8, Dnajc25, Cox8a, Atraid, Mrpl18, Zfp408, Mars2, Yipf3, Dnajb6, Utp25, Hcfc1, Vamp3, Tmem156, Pop5, Skic2, Mrs2, Pnrc1, Kif21b, Wdr86, Borcs5, Nfkbie, Elovl7,
Wfdc21, Mettl25, Psmc2, Nek2, Cpap, Cenpo, Ctsa, Axin1, Ecsit, Aspm, Kbtbd3, Myo9a, Rrbp1, Psmc3, Was, Pkig, Pcgf5, Fam161a, Snrnp200, Nt5c3, Appbp2, Ccsap, Pradc1, Paics, Thap11,
Hibch, Gosr2, Lamtor2, Orc3, Mtln, Ctdsp1, Exoc8, Slc9a5, Ubr3, Cant1, Ankrd37, Arid4b, Ciart, Srfbp1, Zfp280b, Cpsf3, Klhdc3, Kif16b, P3h1, Cyld, Zfp703, Acsl6, Micos13, Megf8, Ttll5,
Dcaf12, Nrgn, Hirip3, Rab32, Riox1, Sash3, Atxn7l2, Clp1, Dcaf6, Arhgap11a, Sec23a, Timm50, Xbp1, Gapdh, Trappc14, Bcl2l11, H2-T24, Trnau1ap, Polr3h, Kpnb1, Zswim4, Slc19a2, Sbf1, Yeats4, Brpf1,
Keap1, Pgd, Cmc2, Copg2, Cep250, Ilk, Mtmr9, Tchp, Purb, Cep170, Arfgap1, Slc11a2, Pank2, Tcea2, Snx1, Nbr1, Pkd2l2, Rbm42, Slc33a1, Fan1, Vamp1, Ube2f, Usp8, Rtf2, Pygo2,
Sec23ip, Purg, Itpkc, Man2a1, Haus1, C2cd3, Gnl3, Hemk1, Smarcd1, Cript, Meaf6, Nsmaf, Wdr75, Ndufaf5, Ckap2l, Leo1, Carnmt1, Magoh, Klf13, Hes1, Ccr6, Trak2, Coa5, Cebpg, H2-T23,
Calcrl, Cct8, Rpl22l1, Gm28557, Suclg1, Sppl2b, Hdac10, Ifrd1, Pdcd5, Kars1, Ppp1r8, Uqcrc1, Prcp, Larp4, Vps72, Serp1, Bax, Gpatch2l, Rdh12, Metap1, Tuba1a, Scyl2, Phtf2, Zfp935, Nsmce1,
Idh3b, Psap, Prkab1, Grpel2, Dnajc15, Pik3c3, Rdh5, Tmbim4, Shld1, Dvl2, Mrpl35, Ep400, Osbpl7, Trip10, Ss18l2, Plp1, Ptprb, Gm28043, Mgat1, Bckdhb, Slain1, Crip1, Inpp5e, Ogt, Plrg1,
Pgrmc2, Dffb, Cdip1, Efr3a, Usp2, Ddrgk1, Zbtb17, Zbtb20, Zbtb26, Ighmbp2, Rpusd2, Csde1, Cd2, Prss16, Slc17a5, Ptcd2, Dop1b, Bbip1, Dld, Fcer2a, Ppil6, Mios, Txlnb, Or2t49, Cfap119,
Ccdc18, Ncoa4, Baz1a, Gprasp1, Ppp2ca, Spata33, Phf20l1, Actn4, Szrd1, Lmf2, Pafah1b1, Mtdh, Nceh1, Uba2, Tcof1, Fut10, Ddx50, Plek, Aamdc, Sec31a, Mtrf1l, Adck2, Defb20, Ccno, Whamm,
Ltn1, Gtf2f1, Hectd3, Mideas, Vars1, Ctnna3, Irf2, Atp6v0a2, Kmt5b, Aurka, Cep97, Dnajc28, Ciita, Tab1, Nip7, Eva1b, Ttll1, Retreg2, Timcc, Heatr1, Nup155, Zfp566, Txlna, Fgd2, Abhd17a,
Arpc4, Gpr146, Caprin1, Gm29609, Alg3, Gtf2h2, Cd320, Abhd4, Pramel12, Ubr7, Snupn, Rnf32, Srd5a3, Snrnp48, Hars1, Qtgal, Rnf181, Sumo1, Stum, Rmdn1, Snai1, Slc31a1, Zcrb1, Usf2, Klhl24,
Derpc, Tedc1, Cbx7, Fam220a, Cct5, Vmn1r4, Atp13a1, Ddx59, Agfg1, Cnnm3, Mypop, Dimt1, Bdp1, Mutyh, Nfatc2ip, H3c1, Umad1, Senp5, Abtb3, Irf2bpl, Tcf12, Uba3, Polg, Psmd3, Guca1b,
Zbtb10, Armc9, Cspp1, Arhgap21, Naa60, Palb2, Abhd17c, Mapre2, Hspa2, Atp6v1g2, Rbfa, Arhgdia, Tmem165, Ccm2, U2af2, Mrpl50, Gpr18, A630001G21Rik, Fam53a, Il3ra, Zc3h10, Cenpx, Mns1, Slc9a1, Gzf1,
Gtf3a, Hps1, Usp20, Mif, Plekha2, Nsun6, H2bc4, Gabpb1, Med17, Rasal2, Zfp459, Pfkfb2, Lyl1, Tmem203, Fkbpl, Ctnnbip1, Atr, Ubr1, Higd1a, Tceanc, Sbk2, Epo, Yars2, Pdcd7, Kmt5a,
Wdr70, Cuedc2, Ldb1, Tmem106c, Rasa1, Scpep1, Ago1, Mrpl49, Tsc2, Dcph1, B3galt6, Scn11a, Heatr5b, Ift57, Slirp, Diaph2, Gadd45g, Pigh, Slc52a2, Gpr157, Tbc1d8b, Arrb1, Tnfrsf9, Chmp1a, Trim27,
Nup214, Tor1aip2, Ganc, Zfp418, Aste1, Cox14, Lao1, Dusp7, Gpc2, Cyth3, Mllt11, Cstf3, Mcm2, Tatdn3, Sdhc, Epb41l2, Dot1l, Tnfaip8, Sema3b, Cert1, Thop1, Spns3, Rbm14, Cfap251, H6pd,
Tln1, Rrs1, Pdk1, Rnf31, Kbtbd2, Slc35b4, Tut1, Dedd2, Ndufa2, Arfgef2, Arhgap17, Cwc22, Adprm, Ralgds, Fam8a1, Pitpnm1, Psen2, Kifbp, Prkar1b, Mthfr, Ddx18, Calb1, Cbx8, Cntd1, Spice1,
Zfp846, Polr1g, Rell1, Orai3, Haus8, Fem1a, Igtp, Rars1, Polh, Hint3, Arf4, Ubac1, Gmps, Hint1, Mrm1, Polm, Mcm8, Satb1, Cit, Ttc22, Sufu, Fam47e, Fam229b, Mrnip, Rnf141,
Lcorl, Arl4d, Map2k3, Gpc4, Tmem115, Gga1, Mrpl28, Hax1, Edem2, Wipf2, Pisd, Proser3, H3c2, Tmco1, Pip4k2c, Tbc1d22b, Dusp8, Thap12, Trim39, Zfp1006, Zfp507, Pde8b, Ostm1, Pla2g15, Opn3,
Srrd, Dguok, Mccc1, Btf3l4, Ube2w, Tfip11, Raf1, Polr3c, Snapc3, Slc37a3, Cdk5, Cebpzos, Ehhadh, Cd69, Rnf5, Mul1, Atat1, Aak1, Dnai1, Mtfr1l, Asxl1, Med26, Kif22, Tomm40l, Ppm1f,
Polr3gl, Ncoa2, Zswim7, Amdhd2, Smchd1, Lnpk, Mex3c, Rnf26, Rpl11, Mrpl23, Naaa, Cnp, Rnft1, Mmaa, Med7, Tpk1, Syk, Sel1l, Id3, Enho, Gm10719, Zfp952, Zdhhc13, Xpo4, Commd1,
Eif3b, Phf3, Mms22l, Ceacam1, Fam117b, Med11, Hmbox1, Mrpl10, Zfp1, Gtsf1, Spata31e2, Snrpb, Guf1, Siah1b, Cptp, Sptbn4, Rad23a, Doc2a, Slc41a1, 4933430I17Rik, Sfxn4, Utp20, Mettl17, Trim21, Pdha1,
Rufy1, Cetn3, Zfp106, Odad1, Lrrc8d, Rbms2, Cplane1, Birc3, Exosc9, Golph3, Mmut, Serpina3f, Ggnbp2, Yy1, Tmem62, Nsmce3, Abca3, Rxrb, Cd2ap, Psmd1, Smim29, Atp5mc2, Pgls, Uso1, Srrt,
Gpr19, Zfp606, Fkbp7, Mad2l1, Slc6a6, Psmg1, Gpn2, Elof1, Emp1, Tesk2, Uqcc5, Snrnp25, Gm28044, Nrbf2, Dalrd3, Trir, Rpl18, Slc16a10, Milr1, Tmem69, Zfp871, Sh3d19, Cox6b1, Pank3, Fkbp8,
Abl1, Snx32, Gimap6, Ssu72, Vps37a, Naa40, Nudt13, Mrpl13, Rnf166, Ift140, 4933406P04Rik, Rpp30, Acot2, Alyref2, Mthfd2, Uqcr11, Pfdn1, Pkib, Esd, Ptpn13, Ipo4, Ptrh2, Qdpr, Ehbp1l1, Poli,
Tgfbrap1, Ptpn18, Babam2, Med12, Tsr1, Tdrp, Rgl2, Psmd8, Cd1d1, Pnpla6, Ginm1, Haus2, Eif3k, Ndrg3, Polr2h, Wdr5, Lamtor4, Aldh6a1, Smim11, Erg28, Crat, Actr3b, Gnb2, Fahd2a, Cggbp1,
Rhbdd2, Cabin1, Gm21974, Hspbap1, Mfap3, Mettl16, Qtrt1, Rfc3, Tardbp, Mad2l1bp, Gm20503, Ormdl3, Odc1, Eprs1, Tbc1d10c, Tprg1l, Dnase2a, Srp9, Smg6, Pold3, Clasp1, Ndfip2, Srgap3, Herpud1, Vasp,
Czib, Zbtb24, Itsn1, Zdhhc7, Rpl15, Uqcrc2, Nfam1, Cuedc1, Nmnat3, Morn2, Nkiras1, Ccdc97, Shpk, Tmco6, Upf1, Ift70b, Arfrp1, Capn10, Map2k7, Polr1b, Zfpm1, Erp29, Ftsj3, Smc5, Cmtr1,
Apmap, Zfp748, Gtse1, Cfap298, Traf7, Bpgm, Rnf145, Commd8, Sgms1, Zfp688, Paxbp1, Fam169b, Spryd4, Lax1, Hsp90b1, Polr2b, Ap1s2, Mfng, Tiprl, Zfp628, Sidt2, Fbxw4, Zfp354b, Tra2b, Prr14l,
Ube2d2a, Mnt, Togaram1, Mydgf, Stkld1, Zfp595, Ccdc180, Wdr48, Nfx1, Rwdd4a, Rhoa, Entr1, Ddx54, Pagr1b, Prpf3, Cblb, Tpx2, Iqcg, Btnl10, Fbxl12, Mtrr, Vps51, Nsmce2, Myh9, Pik3cd,
Xntrpc, Dennd4a, Slc7a6os, Anapc5, Vgf, Ptpn1, Calu, Tle4, Slc35a1, Atg10, Trmt2a, Crebl2, Slc35f5, Rsl24d1, Tmem138, Cul4a, Eml3, Mrps21, Zfp708, Ccdc71, Rasgrf2, Cnot9, Gcfc2, Tnfaip1, St6gal1,
Rbmx, Plekhj1, Slc25a30, Cnot10, Spast, Kdelr2, Smarcc1, Catsperb, Polq, Stmn1, Stat6, Ddx52, Fbxo22, Wdr91, Noazfp, Bag5, Mknk2, Tent4a, Rab12, Gins1, Rpl28, Tbc1d17, Eif2b5, Per1, Yae1d1,
Prim2, Zfp395, Tbce, Scamp4, Gm6034, Lin54, Entpd7, Nop2, Stk25, Xkr8, Zfand3, Rpl29, Ccdc117, Larp1, Gmfg, Atp6v1c1, U2surp, Gspt1, Nfkbia, Cdk9, Usp54, Tmem79, Ptp4a3, Dda1, Zbtb45,
Zfp119b, Lrch3, Fbxl19, Sigmar1, Cd79b, 1110004F10Rik, Ing4, Virma, Ccnt2, Fn3krp, Cd19, Fam98a, Tbcb, Pwp1, Ttll10, Ttc17, Rasgrp2, Gm19684, Ciao2b, Tecpr1, Slc38a9, Gpr176, Stk40, Psmb8, Snrpd1,
Stard7, Cars1, Myg1, Polg2, Slc25a3, Tmppe, Wdr5b, Dnaaf10, Neil3, Eeig2, Taf13, Polr2l, Zkscan3, Ttc5, Wdr12, Dnah17, Pccb, Igsf9, Klhl25, Clns1a, Grk2, Pole3, Rpl12, Plekhm3, Map4k2,
Tubb2a, Lrrc9, Traf3ip3, Arnt, Cers4, Tmed1, Rint1, Cryz, Wars1, Nfkbil1, Kif18a, Tshz1, Hras, Tnfaip8l1, Trim56, Stoml2, Nsun2, Pcnx3, Sumo3, Ncapg2, Nucb2, Vps33b, Alg12, Washc4, Grpel1,
Epg5, Fbxw5, Kcnab2, Pot1b, Rpl34, Ndufs8, Klhdc4, Mturn, Zfp661, Homer1, Dyrk3, Ppfia3, Ldha, Mindy2, Mindy1, Gm10778, Ap5b1, Ppa1, Sf3a2, Snx11, Ppfia4, Ndufv2, Cdan1, Mbd3, Slc25a36,
Trpv2, Mpst, Cox5a, Gpr137, Kif1b, Eef2kmt, Dis3l, Eif2s2, Smim30, Exoc7, Tbc1d10b, Uxs1, Chm, Mrps26, Cry2, Zfp617, Ncf4, Zfat, Pgm2, H2ac10, Wdr73, Narf, Vkorc1, Gimap1, Alg2,
Capn2, Ccar1, Zfp950, Pex7, Nr2c2ap, Kat7, Prkacb, Ythdc1, Cep104, Eif3d, Kntc1, Zfp58, Ap3m1, Birc5, Sanbr, Zfp180, Ndufb9, Golga7, Ggta1, Serbp1, Ykt6, Plekhb1, Fam219a, Ssna1, Acot7,
Arel1, Snw1, Plekhf2, Srebf1, Gtf3c2, Ulbp1, Stard4, Akr1b1, Mcm3ap, Tmx1, Urgcp, Nphp3, Hells, Abce1, Reep2, Spty2d1, Nifk, Rps19bp1, Arsk, Ewsr1, Ip6k1, Mbnl2, Neil1, Cdca4, H2bc21,
Pts, Gtpbp6, Hdgf, Exosc3, Hmg20b, Trp53inp2, Faf2, Med22, Upp1, Ttc32, Ruvbl1, Eif3c, Eif2ak3, Myl12b, Gm43552, Ano7, Tmem258, Apip, Tmem220, Ankrd13c, Ranbp10, Tomm20, Pgap1, Bclaf3, Fam227b,
Gm42957, B4galt3, Rpf1, Rrp1, Hsd11b1, Trmt5, Bcl10, Lamtor1, Mipep, Atp13a3, Brd8, Commd1b, Zswim8, Acadsb, Fam72a, Cpne1, Jmjd7, Wdr55, Etnk1, Rsbn1l, Abhd2, Mcl1, Timm10b, Bfsp2, Cox11,
Mcrs1, Zwilch, Rab11a, Tyw1, Urm1, Cds2, Ublcp1, Arih2, Tle6, Erp44, Stip1, Wdr53, Wdr59, Yme1l1, Hspa4, Mib1, Nsl1, Prelid3b, H2-Q6, Galnt4, Pik3r4, Rbmx2, Ccnh, Foxo3, Itprid2,
Selenoo, Gbp8, Zc3h13, Atp5f1e, Inpp5f, Mrps24, Hdac4, Clk1, Eif3f, Rab39a, Dhps, Spmip7, Wdr46, Rtel1, Haus3, Tm9sf4, Bicdl1, Utp4, Cdk19, Vma12, Rpa3, Tbcel, Net1, Mapkapk2, Zfp729b,
Muc1, Cyp2u1, Cdkal1, Rad51d, Sgsm1, Rabgef1, Prr14, Cope, Hemk2, Ulk1, Pex14, Rnf41, Rfwd3, Bmp2k, Ech1, Rab10, Zc3h12d, Exoc2, Surf2, Ap1g1, Trp53bp1, Rad54l2, Ctns, Tm9sf3, Pfdn2,
Dgcr2, Dock2, Uqcc3, Ythdf3, Scamp2, Tarbp2, Reep4, Peli1, 3110001I22Rik, Efcab14, Prr13, Fau, Zeb1, Zfp672, Akr1a1, Mthfsd, Engase, Psmb9, Rdh10, B3galnt2, Cyp4f13, Tef, Puf60, Senp8, Jagn1,
Sf3a1, 1810062G17Rik, Tatdn2, Calcoco1, Serf1, Eif4ebp2, Dync2li1, Tmem218, Rps27, Tbcc, Dync2h1, Scrib, Plbd2, Tomm70a, Rpl4, Tex9, Nvl, Pdss2, Xndc1, Tspyl1, Nsun5, 4833439L19Rik, Polr3e, Sestd1, Nphp4,
Rab11fip1, Tpst2, Snapc4, Ciao2a, Recql5, Zmat5, Mettl23, Lmbr1l, Lyar, Lats1, Prdx1, H1f3, Hnrnpk, Mia3, Rab28, Dcaf4, Arid1b, Crtc2, Rplp1, Sec24a, Psmb6, Dhx36, Tnip1, Clpb, Susd6,
Letm2, Ogg1, Cenpf, Amn1, Ppp1r15b, Zdhhc17, Nup54, Adprh, Eapp, Hk1, Ppcdc, Pttg1ip, Dynlt2b, Idua, Zfp994, Zfp706, Rtn4, Nipa2, A330017A19Rik, Nufip2, Taco1, Fam114a1, Tmem126b, Tsc22d2, Abcf2,
Mims2, Tmem97, Zfp212, Gpbp1l1, Tmem229b, Adrm1, Dpp3, Lclat1, Poldip3, Med13, Il12a, Ubqln4, Zfp407, Traf6, Atrnl1, Ccdc30, Otud3, Agpat4, Rcc1l, Pax5, Mon1b, Ugp2, Limk1, Tmem160, Nop9,
Iqgap2, Atp6v1a, Sqle, Pomk, Rrp36, Aasdhppt, Abcd4, Ifit1bl1, Cbl, Slc9d1, Arid3a, Dnajc30, Tra2a, Tox4, Gsk3a, Tmem170b, Pofut2, Cox18, Ube4a, Chmp4b, Spdl1, Ppp4r3b, Map2k5, Ccr7, Abtb2,
Zfp292, Csnk1g1, Eftud2, Clec10a, Herpud2, Snap23, Pbld2, Gm20517, Pcmt1, Cenph, Tmem43, Sec62, Blmh, Sdhaf4, Tmed2, Zkscan5, Card19, Tmem260, Loxhd1, Adipor2, Zzef1, Defb46, Zer1, Ipmk, Zfp667,
Arglu1, Urod, Rcbtb1, Pym1, Cox5b-ps, Ppard, Mvp, Fam78a, Phf23, Tfb2m, Cdc23, Fance, H3-3a, Tom1, Pgm2l1, Zbtb7b, Psen1, Pdhx, Nup107, Zfp235, Cept1, Asb3, Rab3gap1, Rcl1, Nedd1,
Usp33, Egf, Smim13, Zfp644, Setd3, Camta1, Axdnd1, Zfp346, Lipa, Add1, Fignl1, Gm14569, Mrpl20, Wasl, Phf20, Nat10, Ccnd3, Nr1h2, Dusp11, Mrps25, Pdlim5, Arhgap12, Dok3, Atp6v1f, Sympk,
Pkm, Smyd5, Tmem167b, Fcmr, Clpx, Riok3, Aatf, Zfp764l1, Fkbp10, Pbld1, Cab39l, Tmub1, Spindoc, Tmem109, Tuba1c, Ppp2r2d, Ctnnb1, Tcp1, Srp19, Gm5447, Xpnpep2, Ppp6r1, Pex16, Mrpl37, Ksr1,
Usp30, Phf1, Spaca6, Patl1, Trim23, Ndufs3, Mef2b, Etfrf1, Vps4b, Cobll1, Hacd2, Ttf2, Ppp1r13l, Sec23b, Derl3, Mta2, Cox7b, Rabif, Blvrb, Zfp874a, Fntb, Taf10, Nf2, Pcm1, Ccdc59,
Tmem87a, Atxn2l, Mtf1, Cwc15, Rsl1d1, Tmem223, Pphln1, Dnah14, Paox, Irf5, Zmynd12, Gatb, Acap2, Slc25a39, Bid, Ttpal, Yipf2, Etfdh, Zfp398, Rad52, Gas1, Ptbp1, Dlgap5, Atp2c1, Tex30,
Txndc9, Atad2, Akap13, Dgcr8, Septin10, Chd9, Klhl42, Klhl10, Cks1b, Rab1a, Pmm2, Mlh3, Rad9a, Preb, Asb6, Cyth4, Nagpa, Zfp420, Psma6, Hdac9, Dpep2, Ndufa3, Txndc11, Mlycd, Epop,
Vps11, Pxmp4, Mdn1, Ptpa, Immp2l, Psmd7, Taf12, Garin5a, Atf2, 4930519G04Rik, Dok4, Nbea, Pinx1, Tmem135, Eef1e1, Agtpbp1, Zfp26, Or8g26, Ift56, Zswim3, Yod1, Nemp1, Sgsm3, Pex11g, Ap3m2,
Tsfm, Rexo2, Coq7, Parg, Dhx37, Saxo2, Psmd4, Bahcc1, Carm1, Usp3, Ctsb, Orc2, Pgap3, Nsun3, Tnfrsf1b, Rabac1, Phf14, Aup1, Slc25a33, Rsl1, Oaz2, Myrf, Tmem183a, Wbp11, Adck5,
Abl2, Suds3, Rbm33, D16Ertd472e, Zfp707, Mid1ip1, Timm8b, Cenpu, Vdac3, Niban3, Ift70a1, Akt2, Fra10ac1, Zfp60, Lysmd1, Ints12, Csnk2b, Fyco1, Hyou1, Pfkfb4, Ighv1-67, Sub1, Dcakd, Babam1, Stx5a,
Gemin2, Aqp9, Gpatch1, Fbxl6, Smpd3, Ankrd13d, Fbxo42, Zswim6, Sra1, Klhl21, Med1, Bloc1s1, Trpc4ap, Srsf5, Tmem50a, Mx2, Cstf2, Safb, Slc3a2, Ltk, Batf, Ptpn23, Btg2, Agl, Abitram,
Defb14, Shank1, Rpl36, Hnrnpr, Slamf7, Dtx2, Zfp276, Tspan15, Pdxk, Slc12a9, Dnajc19, Polr3k, Coq8a, Nudt22, Mipol1, Prkcb, Nars2, Ccdc47, Ddx17, Cog6, Ino80b, Tmed5, Naa35, Rab5c, Specc1l,
Mrps9, Ppp1r11, Bltp3a, Ccar2, Thumpd1, Slc9a7, Ell3, Fam3c, Mttp, Srrm3, Pdzd2, Itgb3, Lonp1, Rnf130, Zfp382, Synrg, Kctd13, Zfp526, Fastkd1, Ift80, Nadsyn1, Dbil5, Sugt1, Ikzf5, Ttc39d,
Hrob, Ralgps2, Zscan22, Rassf1, Aprt, Pdik1l, Pgghg, Clcn5, Osgin2, Dapk3, Mettl14, Echdc1, Ypel3, Atg13, Kif13b, Rnf114, Bcar3, Wdr33, Nars1, Oga, Bcas3, Cirbp, Bysl, Lpcat1, Tnks2,
Mtpn, Angel2, Mrps31, Ncstn, Surf1, Gan, Rnpepl1, Armcx5, Srpx2, Glipr2, Klhl12, Gmppb, Socs7, Mus81, Liat1, Ttc21b, Trmt10c, Gls, Setdb2, L3hypdh, Cyb561d2, Mcu, Nit1, Lmna, Sdf2l1,
Mrm3, Tmie, Socs4, Timm44, Ace, Nol6, Nom1, Gtf2e1, Ttc21a, Actn3, Tmem68, Rmdn3, Ccdc107, St6galnac2, Rpusd3, P2rx4, Aftph, Srsf4, Taf1c, Ppm1g, Rwdd1, Mtnd1, Igf2r, Samtor, Tbc1d25,
Mif4gd, Dele1, Naxe, Eif2d, Scp2, Armc1, Abhd12, Lrsam1, Fbxo9, Snap47, Heatr6, Nubpl, Iars1, Smcr8, Terf1, Lnx2, Gmcl1, Dhcr7, Rpl13, Itgb1bp1, Gfm2, Cd5, Fcgr2b, H2ac8, Lins1,
Stard5, Gpkow, Nfia, Uqcrq, Zfp81, A830005F24Rik, Lpcat4, Arhgef2, Hgfac, Arfgap2, Atp7a, Atg4c, Gcc2, Ppp2r5c, Idi1, Tpm1, Fdps, Klf7, Tnfaip3, Mtor, Cmc1, Cbfb, Clic1, Exoc1, Alkbh2,
Ticam1, Tmem41b, Rnf14, Nol4l, Spry1, Zfp809, Rpp38, Zfp322a, Eif2b3, Dph6, Abca1, Sirt4, Ap2m1, Trex1, Osbpl2, Dbt, Zfp94, Higd2a, H2ac7, Mmd, Fbxo5, Stxbp4, Smyd3, Pigu, Rbck1,
Sesn1, Mtf2, Zfyve16, Galm, Naa12, Tor2a, Wrnip1, Antkmt, Asb15, Yif1b, Btbd19, Phyh, Zfand6, Pnpla8, Gtf2i, Mrps2, Hscb, Atg5, Snx6, Actr5, Cplane2, Rgp1, Timm22, Gfm1, Mrgbp,
Slc38a12, Get1, Or10ak11, Prrg2, Efl1, Shc1, Gabarap, Nufip1, Mocs1, Spout1, Chd8, Crem, Nudt9, Cdipt, Ing5, Hgs, Srrm2, Tmem259, Efnb2, Chchd3, Uhrf2, 9130213A22Rik, Rpf2, Fkbp2, Dmac1,
Top3b, Mrps18a, Faim, Rps20, Ddost, Rad17, Prc1, Zfp940, Kdm5a, Pmf1, Snrpc, Ss18l1, Otulin, Ap3d1, Iqce, Smu1, Tm2d1, Wwc1, Zfp219, Faap100, Tnrc18, Prrc2c, Dus4l, Spef1, Vegfa,
Dus2, Fmnl3, Lrrc69, Luc7l2, Cntrob, Gtpbp10, Pkia, Ndufb6, Pemt, Nopchap1, Ppox, Taok2, Trim11, Zfp207, Cst3, Ppp3r1, Ints14, Clcc1, Mettl3, Pdap1, Vps16, Nfs1, Plekhb2, Snx5, Gpr155,
Socs5, Erh, Slc25a27, Atp5mf, Gm28051, Cxcr4, Rhob, Bin3, Dync1h1, Sorl1, Hnrnpc, Tomm40, Strip1, Bpifa3, Acp6, Pecr, 4930519P11Rik, Paf1, Spag9, Tjap1, Nfu1, H2ac11, Trp53inp1, Atl2, Ost4,
Clec2d, Mysm1, Ppt1, Stoml1, Pnpla3, Clasrp, Exd2, Irf2bp2, Ak2, Aaas, Fgr, Hypk, Rrp12, Mcm10, Nfyc, Twnk, Stau1, Ttll13, Ubp1, Rpl3, Usp28, Tssc4, Orc4, Arfip1, Dstyk,
Rfesd, Ubxn7, Rabggta, Morc2a, Mrps22, Tppp, Exog, Ythdf1, Tubb4b, Elovl5, Raver1, Tigar, Ptpn22, Prpf38b, Plscr3, 2610008E11Rik, Ocel1, Ninl, Emc6, Ppfia1, Gatd3a, Rapgef2, Slc25a16, Nomo1, Atp7b,
Cdk7, Emc3, Eif2a, Tab2, Crebzf, Zfp1008, Gm9949, Mepce, Ddx55, Gm28778, Wrap73, Iqck, Ovca2, Endov, Txnip, Nek6, Fbrsl1, Slc14a1, Decr2, Ggps1, Trpm7, Psph, Tspan17, Ttc7, Ifih1,
Cnot6l, Dpcd, Trmt44, Chordc1, Paxx, Prmt3, Trbv13-2, Rad51b, Gk5, Trappc9, Serac1, Nif3l1, Ube2i, Zbtb37, Triap1, Irgm1, Caskin2, Pomp, Tdrd7, Dnajc4, Rap2a, Shcbp1, Gm14137, Mtbp, Rplp2,
Rnf43, Tcerg1, Prdx5, Srcap, Fam76a, Zfp524, Serinc4, Zdhhc24, Stradb, Rbbp5, Pcgf6, Ilrun, Utp14b, Ctps2, Gpaa1, Cdc37l1, Ccdc126, Yjefn3, Rpl30, Zfp397, Efna1, Mims1, Flywch1, Usp39, Bud31,
Adpgk, Ddx39b, Mcmbp, Uck1, Ankrd17, Siral2, Scamp3, Stag1, Kdm4a, Acsl3, Rnf115, Ddah2, Dcp1b, Wwox, Myzap, Plxnb1, Tpp1, Vps45, Pank1, Coro7, Nucb1, Rc3h2, Galk2, Tsg101, Rwdd2b,
Zfp764, Wdr37, Arf6, Whrn, Hnrnpul1, Ctdspl2, Wdr77, Polr2i, Pink1, Slc25a14, Sco1, Usp35, Gtf3c5, Utp18, Lsm12, Rgs2, Sp1, Tdp2, Immt, Sft2d2, Siae, Utp6, Gen1, Foxa3, Nop58,
Plin3, Zscan25, Rara, Tusc3, Atp6v0d1, Skp1, Calm3, Wdr81, Psmd5, Amz1, Sox12, Mpv17, Mtmr1, Pabir1, Pet100, Ro60, Depdc1a, Zfp128, Usp18, Esyt2, Septin6, Phldb2, Kif1c, Pigf, Cd300lf,
Plag1, Iqgap1, Tax1bp1, Cdt1, Pex10, Lmtk2, Rchy1, Radil, Atp5po, Rdh14, Selplg, Mmgt1, Mrpl44, Irak2, Apex1, Supt20, Ppp1r16a, Coa3, Rab8b, Rps27l, Snrnp35, Clk4, Cryzl1, Fam133b, Tas1r1,
Dffa, Fli1, 4930524J08Rik, Sertad3, Ndufaf1, Zfp607b, Nkiras2, Usp49, Gtf2a2, Rdm1, Mrpl19, AB124611, Scly, Per2, Arl6ip6, Hdlbp, Blm, Tlr9, Zpr1, Vps35, Washc3, Ccdc25, Ube2g1, Sppl3, Mtmr2,
Foxred1, Bms1, Maml1, Cacng4, BC051142, Tbk1, Sidt1, Nhp2, Gtpbp8, Pias2, Pnpo, Alms1, Crlf3, Ift38, Ghdc, Pif1, Sec13, Eaf1, Rab7, Brap, Xpnpep3, Fam234b, Tubgcp2, Pfdn5, Rtca,
Ndufaf6, Llgl2, Cys1, Tomm5, Hmgcr, Kti12, Uqcrfs1, Gm14548, Sec14l1, Supv3l1, Smarcd2, Mgst3, Tnfrsf23, Mark3, Birc6, Stox1, Rpl24, Tmem59, Mapkbp1, Kbtbd6, Zcchc10, Gfod1, Haus7, Sys1, Zfp39,
Nup43, Hyls1, Ssr3, Rtn3, Ccdc17, Ahcyl1, Abca15, Sptlc2, Atxn7l3b, Vcpip1, Mapk1, Pcgf3, Arfip2, Kdelr1, Ier5, Nfkb2, Rps18, Tmco4, Zfp54, Psmc1, Golga5, Tmc8, Commd7, Snrnp40, Chid1,
H2-K1, Catspere2, Bet1, Tap2, Scml4, Cul2, Gon7
